Gene set: Mitral Valve Prolapse
Species: Homo sapiens
Database: Harmonizome dataset HuGE Navigator Gene-Phenotype Associations
Description: A mitral valve disease where one or both of the cusps of the mitral valve bulge or collapse backward in the left atrium during systole. (Human Disease Ontology, DOID_988)
Set type: phenotype
Association: gene-phenotype associations by automated GWAS curation
Measurement: genetic association by text-mining

Genes (19):
AGTR1 IL1RN FBN1 BDNF F2 MMP1 HSPG2 TGFB1 TSHR AGT MTHFR ACE F5 COL3A1 MMP3 IL4 IL10 PLAU IL1B
